ketoprofen pharmacodynamics pathway
Homo sapiens, Rat Genome Database Pathway Ontology annotations

The pathway of ketoprofen-target interaction and of the biochemical or physiological responses to drug. Ketoprofen is an inhibitor of cyclooxygenase enzymes used in the treatment of inflammation and pain. Genetic variations can cause differences in the response of the organism to the drug.

Identifier: PW:0001971
Parent terms: is a ketoprofen drug pathway
Evidence codes: EXP inferred from experiment

Genes annotated directly: EXP from SMPDB (29):
ALOX12B ALOX15 PTGS1 LTC4S ALOX5 GPX1 CYP2C8 CYP4A11 PTGES CBR1 CYP2E1 PTGS2 AKR1C3 PTGDS GGT1 PLA2G4B CYP2B6 LTA4H CYP4F8 CYP4F2 ALOX12 CYP2J2 PTGIS CYP2U1 ALOX15B
TBXAS1 CYP4F3 EPHX2 PRXL2B
